Compound: Spectrum_001060
Species: Homo sapiens
Database: DSigDB
Evidence: PubChem bioassay activity

Targets (1):
- STK33 (serine/threonine kinase 33)
